Organism: Homo sapiens
Source: ChEA3 tissue library, ovary
Content: genes co-expressed with the factor in samples of this tissue

Co-expressed genes (300):
IQSEC1, CCT6A, SF1, MTMR12, LASP1NB, SF3A3P1, TUBBP2, LTBP2, SMARCB1, ZBTB7A, RP11-665C16.9, STAC3, ZC3H4, FAM185A, ADRB3, ACVRL1, AC109486.1, BEND3P3, NCAPD3, FBXO46, KATNIP, C2CD3, PLA2G7, AL023875.1, ZBED8,
CARD11, MX2, SPIDR, LEMD2, ACP5, CTD-2027I19.2, BEST1, SBNO2, TLK2P1, AP2A1, LGMNP1, ANKRD39, RCN3, TRIM26, RP11-307N16.6, MSANTD1, C22orf39, RP11-136C24.3, PLXDC1, ZSWIM7, ZNF112, CLK2, IL10RA, TRAPPC9, TAC4,
FES, RP11-216M21.1, GBP5, SLC16A13, HSPB1, CCDC88C, PYCARD, ARID5A, VEGFA, RAB35, COLEC12, ABC7-42404400C24.1, TMEM127, BMF, SNED1, SLITRK2, NCKAP1L, CEACAM1, RP1-283E3.4, TPI1P1, ABC13-47488600E17.1, ACAP1, MECP2, BCAM, MYCBPAP,
DOK6, FTH1P2, RP11-134E15.2, KDM2B, HPS1, CTC-281F24.3, RP1-99E18.2, RBM47, CUL7, C10orf71, SYTL1, FAM163A, ADGRE5, AC011530.4, TSPAN17, STK11, MAPK10, NFAT5, DEPDC5, MYO15B, AC027682.1, HTRA3, BCR, TIMM29, CD52,
ABCF1, ARL4AP1, CDK5RAP2, SPATS2, DHFR2, IGF2, PPARGC1B, BRPF3, CTD-2583A14.10, PNCK, SART1, SLC25A38, PPTC7, ITPR3, AEBP1, PLAGL1, TMF1, SCUBE2, AC079753.4, PDP2, CDK5, SMC1A, PPP6R1, SEPTIN3, MC2R,
DIAPH2, CTD-2574D22.6, NAV1, ZMYND8, RPL7P1, SPATA32, HRH2, POLR2J4, SEMA6C, MTERF4, LPO, DLGAP4, NDUFB4, FUZ, CLPTM1, DNM1P47, CEBPB, CROCCP3, CDH5, KIAA1614, TFEB, IL18BP, MANSC1, LRRC25, GAPDHP62,
ODCP, SEMA4D, RP11-872D17.8, TNFSF12, SGSM3, TMC5, FOLR2, ANKLE1, GRK2, PIGL, DROSHA, AL590235.1, HEYL, ERG, PRKCSH, PIF1, GIMAP1, SH3GL1P3, ACVR1, FAM180B, PPFIBP2, PRMT2IP, CLEC16A, FAM193A, LST1,
ADAMTS14, RPL29P7, PATZ1, SHANK3, AURKB, SIGLEC1, MN1, VSTM2A, TRIM56, SMARCAL1, BDP1, SPTBN2, ZNF442, KMT2D, SPATA2P1, ARHGEF10L, MYO1G, FMR1, TBC1D3I, CD93, RP1-292B18.1, AL136097.1, DHRS12, RANBP3, CIITA,
CXCL12, SCGB2B2, MMEL1, ANKRD11, NHSL2, GPAA1P2, PDLIM2, C3AR1, MARK3, TLK2, ALS2CL, TRA2A, EIF3K, BMP2KL, CUL9, ZNF767P, METTL3, PHF1, PHLDB1, NRP1, SPOPL, GASK1A, GABRE, POLR3D, IFT70A,
BRD1, PIK3AP1, H3P4, DYRK1A, CCDC157, OGFR, SFXN2, FAM169BP, BLACE, MOB3C, SYS1-DBNDD2, DPYSL5, AMBRA1, PARP3, ZNF675, FNDC1, RP11-347C12.3, ADAMTS2, RNF215, NKAIN3, RGL4, RP11-974F13.5, SETD1B, CNKSR1, NLRC5,
CDH8, FLI1, RPL14P1, STAG3L2, APOL6, SH2B1, ARHGEF10, WT1, RP11-10L12.2, REL, SLC25A44, TUT7, TNRC18P1, ARHGEF9, MYO18A, RCSD1, CDK11A, HLA-H, UGT1A7, RP11-1023L17.2, ANGPTL2, RP11-20I23.1, RAD54L2, IRF5, CTD-2319I12.10,
ATP10A, RP11-753B7.2, MS4A2, RAB24, PDE1B, RP11-540D14.8, HHIPL1, ANO9, GTF2IP13, CCDC120, TESK1, ATXN2L, PLIN2, MINK1, DGKA, ANGPT2, CSNK2B, SMARCC2, SCIMP, LIMK2, ZBTB9, TKFC, P2RX5-TAX1BP3, RP11-603B24.1, KLK2

Transcription factor: KDM2A (lysine demethylase 2A)
